Organism: Homo sapiens
Source: ChEA3 tissue library, osteoblast
Content: genes co-expressed with the factor in samples of this tissue

Co-expressed genes (299):
SERINC2, GLDN, CLUHP1, CTD-2230M5.3, DEFB129, KRTAP13-6P, MED15P4, NDUFA5P8, RP11-715L17.1, RPL7AP12, TIMM17BP1, TRIM51DP, CYP24A1, RP11-44N12.4, RARRES2, RP1-4G17.5, CD1D, CP, MTATP6P13, TDRD10, TWIST2, KRT38, KRTAP10-9, CYP19A1, ORM1,
HPSE2, OR10Q1, C3, AC009963.6, LGALS9, RP11-14J7.7, SAA3P, UGT1A3, WNT2, PDZK1IP1, RP11-104C4.4, PLEKHA6, TNFSF14, SLC39A8, STEAP2, CSPG4P3Y, CSPG4P4Y, RP11-702C7.2, AKR1B1P2, IGBP1P5, TNFSF13B, STRA6, RAB3D, SNX19P2, CICP1,
CFB, PGAM2, FOXF1, GPR153, OAF, C1RL, SERPING1, RP11-887P2.3, SULT1C2, F10, FBLN2, RP11-78F17.3, HLA-H, KCNIP2, LIPK, TRANK1, ANO4, OLFM4, PZP2P, TNFAIP2, OSR1, DENND2D, NYNRIN, ABCF2P2, AC012493.1,
AKR1B1P8, CTB-186H2.2, CTC-550M4.1, CTD-2275D10.2, CTD-2335L22.6, DNAJA1P1, EI24P3, GCNT1P2, IGHV3-35, IQCF5, KIR2DS1, OR2AP1, OR5BB1P, OR5W1P, POLR3KP1, MRM3P1, RP11-1360M22.10, RP11-142I2.1, RP11-294C11.1, RP11-341A11.3, RP11-441G8.1, RP11-598D12.5, RP11-630D6.1, RP11-646J21.7, RP11-726G23.10,
RP11-726G23.3, RP11-89K18.1, RP11-959F10.4, RP13-347D8.1, RP5-862K6.4, RPA2P3, RPL34P17, RPS20P5, RPSAP35, SLC20A1P2, TSPY17P, UNC93B8, VN1R104P, Z84721.4, AC010141.4, CLLU1-AS1, ENPP7P13, KRT8P28, RP11-561C5.7, RPL35AP33, APOD, AC007395.4, FAM47A, GM2AP2, OR6S1,
PRDX2P2, RP11-118D22.3, EDNRB, DGAT2, TCIM, ALDH1A1, ALDH3B1, FTH1P3, SHC3, SAA2, UNC93B5, LINC02572, MRGPRE, SOCS1, CD14, PSG9, BPIFB5P, JAK3, CHRM2, DDX11L8, BATF2, OR4D8P, SLC25A5P9, CLU, ACVRL1,
ZNF519P3, KRTAP3-3, SHOX2, ACKR4, ZNF679, ADM, RP11-569D9.5, RP11-953B20.2, MEIS1, CLIC6, EPHX2, SLC16A5, TBX5, RP11-494M8.1, LDB1, HOXD12, BCRP4, ARID3A, SALL1, CRTC1, SIM1, RP11-231C18.3, CIMAP1B, TBX3, TBX4,
SNCAIP, FOXF2, CD248, APBB1IP, SLC10A6, RECK, RP11-655B23.1, ADAM33, SERPINH1P1, ADCY3, EPHB6, IFITM9P, LIPM, UNC93B2, ZBTB7A, CEBPB, CNNM1, SYPL2, GRN, CLDN7, IRAK3, S1PR3, POM121L1P, OTULINL, SFRP1,
CTD-2545G14.7, TTTY25P, C4B_2, C10orf105, SECTM1, POR, AC114755.3, HCG4P11, CH25H, LRP1B, CD79B, C1QTNF1, PRKG2, PTK2B, FTLP5, CYP7B1, MASP1, ZFP36, RASL12, RGL3, GPX1P2, C1R, SIX5, TLE1, FBLN5,
PISD, PRIMA1, CBX7, POU2AF3, BRINP2, CTD-2140B24.4, C4A, GRIA1, GJD3, CLDN23, CFAP126, HOXC13, SLC26A6, SOD2, CPXM2, SCN1A, CLDN11, FAM20C, PIK3R1, COL7A1, TNFSF12, SOD3, ADH1B, IRF2BPL, RPL3P2,
CEBPD, RASL11A, RGCC, PSG3, GSTM5, PKD1L2, ARAP1, FTH1P4, FBLN1, AGTRAP, AC138649.1, ECE1, PRLR, CH17-385C13.2, CSF1, CASP1, GRK5, PSMD10P3, IGSF10, DAB1, TCEA3, RP11-325O24.2, HOXC11, OSR2, CH17-478G19.2,
SAA1, RIPOR3, PRR29, EIF4BP2, TMEM25, TMEM140, GPRC5B, RP11-1035H13.3, FRAS1, DKK1, CHKB-CPT1B, POM121L9P, LYPD3, DPT, TMEM79, NDN, AC234582.2, RP11-54F2.1, RGS2, TYMP, AVIL, HLA-C, FTLP2, UNC93B1

Transcription factor: PITX1 (paired like homeodomain 1)
